OMIM Gene-Disease Associations
Organism: Homo sapiens
Source: Harmonizome
Disease- or phenotype-causing gene mutations for heritable human diseases or phenotypes curated from biomedical publications

TMEM126A (optic atrophy-7)
HOXD13 (synpolydactyly with foot anomalies)
ARFGEF2 (periventricular heterotopia with microcephaly)
TGFBI (corneal dystrophy, reis-bucklers type)
DNAJB6 (muscular dystrophy, limb-girdle, type 1e)
SLI4 ({specific language impairment 4})
POLH (xeroderma pigmentosum, variant type)
LMOD3 (nemaline myopathy 10)
SCN1B (epilepsy, generalized, with febrile seizures plus, type 1)
NAGLU (mucopolysaccharidosis type iiib (sanfilippo b))
KLLN (cowden syndrome 4)
IFNG ({aids, rapid progression to})
PIK3CA (cowden syndrome 5)
DUPXP11.23P11.22 (chromosome xp11.23-p11.22 duplication syndrome)
HPC5 ({prostate cancer, hereditary, 5})
ABCC6 (pseudoxanthoma elasticum, forme fruste)
RBP4 (retinol dystrophy, iris coloboma, and comedogenic acne syndrome)
MED17 (microcephaly, postnatal progressive, with seizures and brain atrophy)
TEAD1 (sveinsson choreoretinal atrophy)
DEL2P21 (hypotonia-cystinuria syndrome; Hypotonia-Cystinuria syndrome (HCS) is a rare syndrome including neonatal and infantile hypotonia and failure to thrive, cystinuria type 1 and nephrolithiasis, growth retardation due to growth hormone deficiency, and minor facial dysmorphism. (Orphanet Rare Disease Ontology, Orphanet_163690))
SDHB, SDHC, SDHD (paraganglioma and gastric stromal sarcoma)
KCNJ13 (snowflake vitreoretinal degeneration)
PTEN (cowden syndrome 1)
DUP16P13.3 (chromosome 16p13.3 duplication syndrome)
TTN (tibial muscular dystrophy, tardive)
LMNA (muscular dystrophy, limb-girdle, type 1b)
MECP2 (rett syndrome, preserved speech variant)
ACVRL1 (telangiectasia, hereditary hemorrhagic, type 2)
HPC15 ({prostate cancer, hereditary, 15})
MN1 (meningioma; A central nervous system cancer that are manifested in the central nervous system and arise from the arachnoid cap cells of the arachnoid villi in the meninges. (Human Disease Ontology, DOID_3565))
